# PMC5294251-oncsis201688x24.xlsx-Eto-Par down-SYMBOL

Organism: Homo sapiens
Source: Enrichr library Rummagene signatures
Set type: gene sets mined from supplementary tables of open-access papers
Resource: https://rummagene.com/

Labelled down (483):
AASS ABCA8 ABCC2 ABCC3 ABCD1 ABHD8 ABLIM1 ACP6 ACSS1 ACTG2 ADCY1 ADM ADSS1 AHCYL1 AIG1 ALDH3B1 ALDH6A1 ALG5 AMH ANKRD1 APH1B APOE APOLD1 ARL4A ARL8B
ARPC4 ARSG ASNS ASRGL1 ATF3 ATF4 ATOH8 ATP5PB AXL BCAR3 BCL10 BCL3 BDH1 BDNF BEX1 BEX2 BGN BHLHE40 BIRC3 BTBD1 BUB1 C1GALT1 C1QTNF1 C5 CAB39L
CAPZA1 CARD10 CARD9 CBS CCDC106 CCN1 CCNG2 CCNO CCZ1 CCZ1B CD24 CDC42EP1 CDS1 CEACAM1 CEACAM5 CEACAM6 CEACAM7 CFAP61 CHCHD4 CHIC2 CKB CLASP2 CLDN23 CLIP4 CNFN
CNOT7 COBL COL1A1 COL4A5 COL5A1 COPG2 COQ10A CPA4 CPED1 CPVL CRACD CRELD1 CRIM1 CRISPLD2 CRTAP CTBS CTH CXADR CXCL1 CXCL16 CXCL2 CXCL3 CYB561A3 CYP1B1 CYP2J2
CYP51A1 CYTL1 DCK DCUN1D4 DDAH1 DDIT3 DENND2D DHFR DHFR2 DIPK1C DMBT1 DNAJC12 DNAJC15 DNER DPH3 DPH3P1 DPH5 DPYD DR1 DSE DUSP1 E2F5 EAF1 ECI2 EDEM1
EDN1 EFNA1 EIF1B EIF2AK1 EIF4E3 EMC3 EMILIN2 EPHA2 EPHA4 ESPN EXOC1 EYA4 F11R F2R FABP5 FABP5P3 FAM167A FAM50B FAR2 FBXO4 FCMR FIP1L1 FKBP11 FLRT3 FMO4
FNBP1L FOXN3 FSCN1 FTH1 GALNT18 GARIN5A GBE1 GBP1 GBP2 GBP3 GCA GCLM GCNT3 GDF15 GET4 GGACT GLIPR1 GMPR GNG11 GOLGA4 GOSR2 GPD1L GPR160 GPRC5C GRN
GSTM1 GSTM4 GSTM5 GSTT1 HACL1 HEBP2 HERPUD1 HOXA10 HOXA4 HOXA5 HOXB5 HPGD HSD17B1 HSPA2 HSPA4L HSPA5 HTATIP2 ICA1 IER3 IFI27 IFI27L1 IFI27L2 IFTAP IGF2BP3 IL11
IL11RA IL24 IL6 INPP1 IRS1 ITGA1 ITGA3 ITGB1 ITM2B ITPR1 JAZF1 KATNAL2 KCNS3 KDELR2 KIAA1217 KIF5B KLF15 KLF9 KRCC1 KRT17 KRT18 KRT80 KRT86 KYAT3 KYNU
L3HYPDH LARP6 LHX4 LIMCH1 LONRF3 LRRC26 LRRC32 LRRC34 LRRCC1 LSM3 LTBP4 LUM MAFF MAGEE1 MANF MAPK4 MARK1 MCOLN3 MERTK METTL6 MFSD12 MLH1 MLKL MPC1 MPLKIP
MPPED2 MR1 MRPL45 MRPS17 MRPS33 MRPS9 MSC MSLN MT1X MT2A MTARC2 MTUS1 MYBL1 MYD88 MYLK MYO1B MYOF N4BP2L2 NCEH1 NFIA NHERF1 NIBAN1 NIPAL3 NKD2 NLRX1
NOXA1 NRIP3 NRP1 NT5E NTM NUDT18 OGDH OLFML2B OR52D1 OSBPL10 OSGIN1 OXNAD1 P3H2 PARP12 PAWR PCDHB2 PCK2 PDGFA PDGFC PDGFRL PDLIM1 PDLIM3 PHLDB2 PLA2G6 PLAAT1
PLAC8 PLOD2 PLPPR2 PM20D2 POGLUT3 PPARGC1A PPCS PPIA PPIC PPP1R3F PRDM1 PRMT6 PRRT3 PRXL2A PSG1 PSG3 PSG4 PSG6 PSG7 PSG8 PSG9 PSMB8 PSPH PSRC1 PTGES
PTPN3 QPCT RAB5A RAB5C RAB9B RAC1 RAC2 RAF1 RAP1GAP2 RDH10 RFTN1 RFTN2 RGS2 RINL RNASEH2B RNLS RPA3 RPL14 RPL15 RPL32 RPS17 RPS6KA2 RPUSD3 RSPO3 RTCA
RTL6 RUFY3 S100A4 SCAMP1 SCG5 SEC13 SELENOF SERPINB1 SERTAD4 SEZ6L2 SFXN4 SGO1 SH3GLB1 SHROOM3 SKAP2 SLC22A4 SLC25A24 SLC29A2 SLC2A1 SLC38A1 SLC38A10 SLC38A2 SLC39A8 SLC44A3 SLC47A1
SLC47A2 SLC6A15 SLC7A2 SMAD3 SMAGP SMIM13 SMIM14 SNX13 SORBS3 SORT1 SOWAHC SOX6 SP4 SPRY1 SPTLC3 SRGN ST8SIA4 STAP2 STAT5A STT3B STX11 STX7 STXBP2 SUMF1 SYK
SYNM SYT13 TADA3 TAMM41 TENT5B TFPI TFPI2 TGM2 THBS1 TLCD4 TMED4 TMED5 TMEM106B TMEM119 TMEM167B TMEM170B TMEM205 TMEM42 TNFAIP3 TNFSF12 TNFSF12-TNFSF13 TOP2A TPT1 TPT1P8 TRIB3
TRIM47 TRIM6 TRNT1 TSKU TTC27 TTC39C TTLL7 TUBA4A TUBB4A TUBE1 TUSC3 UBAP1L UBE2E1 UBE2E2 UBE2L6 UFM1 UGT2B10 UGT2B11 UGT2B15 UGT2B17 UGT2B28 UGT2B4 UGT2B7 UNC13D UNC93B1
UPP1 UTP3 VAV3 VGLL3 VHL VOPP1 VPS33B VPS41 VWA8 WDR33 WFDC1 XPOT YBX3 YES1 ZC2HC1C ZDHHC1 ZDHHC23 ZFAND2A ZFP37 ZNF260 ZNF268 ZNF277 ZNF385B ZNF420 ZNF484
ZNF585A ZNF585B ZNF839 ZNF880 ZNHIT6 ZSWIM4 ZXDA ZXDB

Study: PMC5294251
